GO term: midbrain-hindbrain boundary morphogenesis
Species: Rattus norvegicus
Database: Gene Ontology annotations
Description: The process in which the anatomical structure of the midbrain-hindbrain boundary is generated and organized. The midbrain-hindbrain domain of the embryonic brain is comprised of the mesencephalic vesicle and the first rhombencephalic vesicle at early somitogenesis stages. An organizing center at the boundary patterns the midbrain and hindbrain primordia of the neural plate.
Identifier: GO:0021555
Synonyms: isthmus morphogenesis; MHB morphogenesis
Parent terms: is a embryonic morphogenesis; part of midbrain-hindbrain boundary development
Aspect: biological process
Evidence codes: ISO sequence orthology

Genes annotated directly (4):
- Gbx2 (gastrulation brain homeobox 2): acts upstream of or within, ISO
- Hes3 (hes family bHLH transcription factor 3): acts upstream of or within, ISO
- Kdm2b (lysine demethylase 2B): involved in, ISO
- Hes1 (hes family bHLH transcription factor 1): acts upstream of or within, ISO
